# kidney disease

Organism: Homo sapiens
Source: Harmonizome dataset DISEASES Text-mining Gene-Disease Association Evidence Scores
Set type: disease
Association: gene-disease associations from automated text-mining of biomedical literature
Measurement: association by text-mining

A disease affecting the kidneys (Experimental Factor Ontology, EFO_0003086)

Genes (2794):
ALB, PTH, ACE, REN, CD79A, NPHS1, CST3, FBXL20, NPHS2, AVP, B2M, CRP, AQP2, LRSAM1, FGF23, EPO, TGFB1, POMC, INS, FN1, ALPL, ALPP, ALPG, LRP2, NPPA,
LYZ, CABIN1, THY1, LCN2, TF, CRH, AGXT, UMOD, MPO, PRTN3, AVPR2, CCL2, SYNPO, FTH1, KL, EDA, MB, CD2AP, FTL, IL6, PKD1, CD4, SOD2, NR3C2, CRHR1,
TNF, SPP1, COL4A3, MPV17, KCNJ1, AGT, KNTC1, IGF1, ACTN4, CASR, CLCN5, CLCNKB, PIGA, NPHP1, ICAM1, SCNN1G, TRIAP1, CAT, SLC12A3, APOL1, AHSG, DNAH8, WNK4, COL4A5, MYH9,
NOS3, VDR, SERPINC1, EDN1, MGAM, IL1B, WT1, CCN2, F2, PKD1P6, PLA2R1, APOB, C3, ANXA7, HAVCR1, BGLAP, PCNA, CUBN, LEP, CLDN16, GPX1, GPX4, GPX5, F3, SLC12A1,
TNNT2, CYCS, GOT2, VWF, DECR1, KNG1, BMP7, SERPINE1, COL4A4, BSND, KIRREL1, TTR, SPG7, LCAT, LPA, AGTR1, WNK1, NPHP4, TRPC6, CALCA, MTOR, GLA, CD68, CFP, HPR,
PLG, CFH, HP, UCN, PIK3C2A, CD55, SMAD2, MGP, VCAM1, HMOX1, CD59, PKD2, APRT, VEGFA, HAMP, EDNRA, PAX2, TNFRSF11B, GOT1, ATP6V1B1, GGT1, RARA, NPHP3, SCNN1A, ADM,
CYGB, ST8SIA2, NR3C1, AMBP, TRH, CASP3, CDKN2A, APOE, INVS, PDXP, PLA2G1B, FLT1, APOA1, PTGS2, SMAD3, THBD, SCNN1B, CR1, EPOR, HSP90AA1, OSGEP, NPY, GRHPR, ADAMTS13, PGF,
AQP3, ACE2, OCRL, MMP2, CD46, NPS, GNRH1, PIGN, CA2, HLA-C, LPL, F8, CLCNKA, CSN1S1, SLC22A8, ATP6V0A4, CHRM3, SELP, SLC4A1, HBA2, HNF1B, AQP1, HLA-A, WFS1, CFHR5,
IL2, SLC3A1, TJP1, TNNI3, C1GALT1C1, FOS, ATP6AP2, TIMP1, PDGFB, GCG, STX2, SERPINB7, INF2, ACP3, SLK, ATP12A, ATP4A, PRL, CD44, CDH1, MMP9, MME, GHRL, RRBP1, C1GALT1,
TINAG, PPIG, SMAD7, AKT1, PPARG, HBA1, IGFBP3, APOC3, HMGCR, SLC22A12, IL10, CRHR2, GAST, SLC7A9, TNFSF13B, SST, SMARCAL1, TLR4, NOX4, CTNS, PTPRO, IL2RA, PON1, IL18, TSPO,
PLAT, TAC1, C5AR1, PLCE1, PTHLH, MLX, PPBP, GHRH, CXCL8, SLC22A6, ILK, CLDN19, CFB, SGK1, SDC2, BAX, SELE, COG2, CD34, FGD1, HAO2, UCN2, UTS2, CRHBP, PROS1,
DCLK3, SAA1, SLC4A4, NEK8, FCGR2A, HAO1, SLC26A6, IL1A, MTHFR, SERPINF2, GSTA1, PKHD1, DNTT, IGFBP1, GUSB, HBEGF, KLHL3, NME1-NME2, ANXA5, G6PD, GSTA4, DPP4, CD40LG, ADIPOQ, IL1RN,
JUN, NPPB, GSTA2, CCR2, GSTA3, CPN1, FGF1, TLR9, NOS2, HLA-DRB1, GC, AKR1B1, TFRC, GSR, TLR7, FOXP3, CD19, CYP3A4, F12, IFNA1, SLC2A9, PF4, FRAS1, LMX1B, RNASEH2A,
NID1, APOA2, HPRT1, ITGAM, NME2, F5, PER1, MEFV, MMD, MN1, SLC26A1, CFI, CARD17P, GHR, DCN, CES5A, CCR5, CP, S100A4, CEP290, FGF2, CMA1, GAPDH, AHR, EMP1,
FCGR2B, LAP3, NPPC, STAT3, THBS1, ATP2C1, TNFRSF1B, APCS, KLK3, NGF, CD40, EYA1, DPAGT1, CFHR1, AGER, SHROOM3, MYO1E, UPK3A, TRPV5, SERPINA7, ERAS, SCGB1A1, GPX3, HSD11B2, AHI1,
CXCL10, FREM1, TALDO1, CNDP1, RAC3, DDN, GNS, SLC34A1, IGFBP2, AFP, RETN, RAC1, CXCL16, PER2, ALAD, C4A, TBXAS1, IL4, GLB1, SEBOX, CYP27B1, CYP24A1, TIMP2, F7, MIF,
C1S, TMEM67, AQP11, CFD, STX1A, ITGA2B, TP53, ADCY2, RCHY1, SRC, GDNF, RBMS2, DLL1, CCL5, HIF1A, DDAH1, ACTG1, DUOX1, TNFRSF1A, PTH1R, CD5, ACTB, TRPM6, APPL1, UCN3,
COL4A6, FBXO32, ADORA1, ARHGEF12, S100G, OFD1, SCARB2, TNS2, TLR2, ELMO1, CSGALNACT1, SIX2, HBE1, HMGB1, CR2, GGT2P, HLA-B, SLC34A3, CLDN14, CYBA, HPX, PLAU, SERPINA4, DUOX2, GAL,
CUL3, SLC6A7, CCR1, BGN, LTF, CTLA4, CFHR3, HPSE, FASLG, GAS6, COX5A, IQCB1, CYLD, XDH, HSPA4, GATM, DPEP1, IRX2-DT, SDCCAG8, NEK9, SLC14A2, PPARA, NLRP3, PTGDS, AAAS,
ELANE, SLC9A3, PCLAF, RUNX2, KLK1, TLR3, MIR192, AGTR2, CX3CR1, RAPGEF1, AQP6, CYP11B2, CALM3, CYP2B6, CD80, P2RX3, ESPN, SRY, CMIP, CALM1, LAMB2, EZR, RPGRIP1L, CALM2, MYD88,
IL17A, NT5C, F9, COL1A2, CCL3, EVL, CC2D2A, SMPDL3B, SCARB1, CLU, SAA2, PRRC2A, SREBF2, TNFRSF12A, FMN1, FREM2, NFE2L2, NFKBIA, CXCR3, NPR1, CXCR1, ADA, GUCY2C, EIF2AK3, RBP4,
APOH, NEDD4L, TAP1, IFT88, AQP7, FCGR3B, IFNA2, SELL, MAPK3, UPK1A, MARS1, SLC2A6, NOS1, ETV3, CXCL1, TRPV1, MET, SOST, CSF2, PTPRU, SALL1, TSC2, LDLR, BCHE, ANGPT1,
PDSS2, MCAM, TNC, MKS1, MDH1, JAK2, SLC13A2, CD276, XPO4, LIG3, PTPRC, TFPI, SHD, MDH2, STAT1, PTGS1, ADD1, B9D2, NOTCH1, ITGA4, ALMS1, AOC3, FCGR3A, AXL, FGFR1,
ADRB1, ANGPT2, ABO, CTSG, BMP2, KDR, EGFR, SLC22A2, ANPEP, CKAP4, CSF1, UBE2Q2, CBLIF, CORT, H2AC20, H2AC18, H2AC19, AQP4, ENPEP, SERPINA6, DNASE1, UPK2, RANBP3, MAPK8, ADRA1D,
KIRREL3, SLC6A13, CXCL12, LYN, TKT, NT5E, NAMPT, ROBO2, TACR1, WTIP, PPT1, LEPR, TMEM60, CHGA, OR4F29, EPHX2, NTS, CCK, CASK, PDYN, LHX1, STOM, KEAP1, KAT8, CYP1A2,
KLKB1, CTSL, RBMS1, HOGA1, B9D1, FZD8, HRH2, LAMP2, G6PC1, HSPG2, PDPN, TH, CD86, PDGFD, ZNF135, ITGAL, XPNPEP3, GLIS2, INSR, PTGIR, SERPINB8, AZU1, MINDY4, FOXG1, CASP8,
DDOST, PDGFA, SIRT1, CNDP2, LY96, INPP5E, NCAM1, COQ2, LCK, VCL, CRYZ, CD1C, ENO2, SERPINH1, GH1, SCG5, TRIM37, KIRREL2, SLC26A4, CTSB, TREH, NAT8, ANOS1, ITGA2, HLA-G,
PTGER4, ALPI, OR10T2, HLA-DMA, BPI, SLC5A4, FREM3, HLA-DQA1, LIPC, ARHGAP4, PC, CPB2, FOXI1, BDKRB2, ST6GALNAC2, GRP, OCLN, ATIC, BMP4, PIGR, CEP164, MASP1, CS, TG, C5,
RET, CCL13, FCGRT, SLC26A3, GPANK1, KRT7, CETP, WNK3, CAV1, CXCR5, NDUFA5, HMGA2, GSN, ACKR5, ACHE, CARTPT, LGALS3, DBH, F10, MPIG6B, F13A1, NES, SLCO4C1, INPP5A, SLC2A2,
SLC13A1, FYN, WNT9B, AP1M1, SKA1, ABCB1, BCL2L1, HAND1, C2, GNB3, UBB, CD36, ANG, TGFBR2, CBS, PRF1, ATP11A, TRPV6, CXCL2, CD69, KYAT1, RNF34, C1R, DDIT3, OPTN,
TGM4, TMEM245, MLN, LDHA, SREBF1, COL4A1, CDSN, HOXB7, VIP, CDKN1A, EDN3, MMP1, ESAM, PARP1, TGFB3, COQ8B, TES, BDKRB1, CREB1, GPI, CASP9, ANGPTL4, MMAA, SLC9A1, UCP2,
FCGR1A, PGC, SPARC, CLEC3B, RAMP2, ALOX5, PNMT, RLN3, CYP1A1, PER3, CXCL9, PRKN, UTS2R, CFTR, RAG1, SOD3, TAGLN, ITIH4, SCAP, SNRPD1, MBL2, CTSD, PHEX, UBR5, WAPL,
CDKN1B, TTC21B, EGR1, SMURF2, GZMB, FAM20A, WDFY2, PFN3, SERPINA2, C3AR1, DDAH2, IL13, CISD2, CX3CL1, ODC1, HLA-DQA2, P2RX2, ANK1, REG1A, TRPC3, GFER, MC4R, ECE1, TMPO, SNRNP70,
ITGA3, MDK, CAMP, CCND1, DNM2, OLR1, CLCN3, WNT11, PTAFR, GRB2, PODXL, UBC, GREM1, NOX1, MEN1, APOA4, TRAC, HGS, PKD2L1, NEDD4, HSPD1, MKKS, ENPP1, KIF3A, GNAT3,
SP7, PIDD1, ARL13B, LAMA5, PLEKHH2, GGCX, ALLC, FRMD3, RPS27A, JAG1, EDNRB, GZF1, FGF7, S100B, CLDN1, OR10R2, IDH2, CXCR2, PKM, HRAS, TBX18, GHSR, CORIN, ESR1, LGALS1,
GJB6, OAT, F2RL1, MCTP2, ANKS6, CALCRL, PAPPA, CYP2C9, STAT6, FAH, PYGB, NLE1, CLDN7, GSTM2, NEUROD1, SLC9A5, NELFCD, PYGL, SLC12A7, PXN, CDKN1C, CD163, GLO1, CYS1, PYGM,
CDK2, IL18BP, CDH16, CDC42, RELA, MUC20, KRT84, PDE5A, AFM, SLC12A2, CXCL13, PLEKHF1, MNX1, YME1L1, CD151, CYP7A1, SLC3A2, NCR3, MMP7, ADCYAP1, TSHZ3, TBX1, PABIR1, GP1BA, KLF15,
MMP3, NAGA, PFKM, PRSS8, PIP5K1B, CPA6, SELENBP1, CENPV, DDR1, DKK1, GAN, CNTLN, SKOR1, FBLL1, NAA50, SMPD1, TLR1, ABCA1, MSX2, FASN, OR10K2, GLP1R, BABAM1, TFDP2, PIGF,
MAEA, NFAT5, GJA1, HNF1A, SOCS2, PDGFC, PRB3, SIGIRR, GALK2, LGALS7, HLA-DRB4, SERPINB1, PDILT, WDR37, AFF2, SOCS3, CALB1, NBPF15, GATA3, CTH, MAPK14, MMP14, TNFSF12, TGM2, PTER,
CSH1, EGOT, HSP90B1, CYP2E1, MSTN, HGD, PROM1, KMT2A, FCF1, MBTPS1, UTS2B, TBXA2R, CTSS, ARHGDIA, S100A9, IL36A, ANXA9, STK25, C1QA, PTGES, COQ6, SLC9A2, UBD, STC1, SLC8A1,
ITGB2, CLTRN, BMAL2, TXNL4B, SOX9, PRDX5, TBX21, SIX1, NBPF9, FBXO22, MAGI1, FBL, ITPR1, AMD1, RGS14, CCL20, SLC13A3, CSH2, ITGB3, STING1, RHCG, ICAM3, FXYD2, CARS1, P2RX7,
IFI30, TMEM216, OXSR1, SDF4, ITPR3, AMH, TGFBR1, ERI1, TPT1, RAMP3, TXN, ARL6IP5, HPSE2, TMEM176A, SLC47A1, ACTN1, KRT20, STX1B, BCL2, IMPDH1, IRF6, AFG2B, DSTYK, CCL4, STOX1,
B3GAT1, ETS1, TCN2, MYOCD, MLXIPL, TTC39A, UGT1A9, HAND2, SERPIND1, PRODH, IFNB1, NPNT, FBN2, CCN3, SDC1, CDIPT, MUC1, PRKD3, COL1A1, CYP2C19, STAT4, APOC2, GSTT4, OSCAR, GSTT1,
LAMC1, SLC17A5, CLIC5, SERPINA1, FANCB, PRKRIP1, PKLR, PATJ, NTN1, ARHGAP1, H1-1, COX6C, SUMF1, C1QC, HSPA8, PHF12, STK10, TNFSF10, GSTM1, SLCO1B1, HSPA1A, HLA-E, PTK2B, PLA2G7, SMAD4,
SMAD6, SMUG1, S100A12, PRKCSH, CD209, VSIG4, AOC2, LINS1, GSS, BTBD9, ADIPOR1, TLR5, UBE2S, ZFYVE9, AZGP1, OR5K1, FUT4, CD63, CCR7, SERPINB3, ADO, CSF3, PPY, SDHD, KEL,
SHH, OXT, ATP6V1C2, TSEN15, LIPK, RDX, SYP, SLC9A9, ANXA2, FKBP4, SERPING1, LTA, CXCR6, CANX, CYP2D7, FLCN, SYK, IBSP, IGLL5, CNOT2, USF2, RNASE3, APLNR, FEV, GCM1,
GLCCI1, PROP1, NPTX2, NR1H4, SRMS, ZHX1, MSN, APOL2, KLF10, NPTXR, AMACR, BTK, SLC26A7, LECT2, CYP2D6, RPS6KB1, LRPAP1, PRKAG2, VIM, IGLL1, LCA10, SPINK1, UPK1B, TFE3, EXOC6B,
COL18A1, NHERF1, FCN2, GALNT2, PPARGC1B, GLS, AQP5, CRYGN, LACTB, IL3, MEA1, JMJD6, CD1D, VCAN, SFI1, ADRB2, IRS1, TNFSF11, LOX, MAFB, SLC39A8, RPGRIP1, SV2B, IGHA1, ACOT13,
RIPK1, LRIG2, KRT19, MMUT, CDR1, TNFRSF21, MIB2, DRC7, MPV17L, SLC7A7, CC2D2B, NTSR1, KCNMA1, PEX11A, KRT18, F2R, HIF1AN, TGFB2, PAOX, TSLP, SLC11A2, MMP12, LDHAL6A, IFNG, H3-7,
FLNA, GLS2, CDH5, RIGI, TRAF2, INHBA, SPTA1, INPP5B, CD72, TMEM51, MIP, TOP1, TRPV4, KLHL27, PSMC6, MICA, AMY2A, H3-3B, H3-3A, TBK1, ENTPD1, GALNT3, IGF2, CHN2, IGLV1-47,
PITX1, MFGE8, PDCD1, PNOC, CSF1R, HDAC2, EDN2, IAPP, PPAN, EGLN2, HCRT, GADD45G, BCR, IDH1, FBRS, PLGLB1, CCN1, NPR3, ZFAND2A, IGFBP6, DAG1, TLK2, RDH11, USP2, PDGFRB,
RCCD1, ARGLU1, HIKESHI, HLA-DQB3, TIMP3, FRY, HBB, SLC5A2, SKA2, P3H4, FDX1, IL27RA, SLC2A1, DES, TNFRSF11A, INMT, WNT7B, AP1M2, RAF1, HYOU1, HRH1, CA3, ITGA8, CAST, BSX,
CXCL11, PCSK2, HES2, C1QB, NDUFS3, OXTR, ALG10, SAMD7, NDST1, BCL2L11, HLA-DQB1, CD27, IL6R, VASP, SHBG, MRAP, WDR19, TRPM7, SERPINB6, DAND5, MKNK1, CD6, MECOM, PARD6A, NAAA,
C1orf174, BCAS3, FGFR2, ERVW-1, NGFR, MEPE, OR2AK2, DGKE, OR1L6, MMS22L, OR2L8, HTN3, TPM1, HMBS, CRPPA, ARF5, S100A8, SEC61G, AQP8, HORMAD2, FJX1, FST, SLC17A1, ADAM17, GSTP1,
PTPRD, SLC6A17, SLC6A16, NHERF2, HESX1, HPN, ZHX2, PIGG, NOG, ATP2B1, CD14, HDAC9, HOXD11, SP1, IGLV3-9, NQO1, CCR6, DAXX, GNAQ, BCKDHA, ZEB2, IFT172, DGKH, CADM1, CCNI,
NHS, CALD1, DHX15, IARS1, KCNJ12, ZEB1, LCT, IGFBP4, TCF21, PGK1, UGT1A3, CST6, ZDHHC2, PRSS1, ZHX3, ELP1, IDO1, ATP6V0A1, AR, CNR1, GPNMB, MAP4K2, UGT1A7, SLC22A10, PDE4A,
FOLH1, CEACAM8, SRRM2, ABCG2, KCNJ10, CCL7, CD48, HCN3, DICER1, GATA2, TRIM21, TSC1, KIR2DL3, TFG, NR1I2, APOC1, APEH, SHPK, RIMBP3, MMP16, GGT7, IGFBP5, IFT43, SLC6A19, PLA2G4A,
NOVA2, SEC24D, SLC9A6, RAPGEF3, CUTA, EHD3, AQP10, CTSA, TP63, SLC20A2, PTPN12, PLOD1, RARRES2, MST1, ATF6, CA1, SLC26A2, EGF, IGSF5, ACTL7B, CLCN4, SLC12A6, SLC12A5, SLC12A9, ADD3,
GCA, KCNK5, MRC1, SLC12A8, ACTL7A, AMOTL1, IQGAP1, ASIC2, MAGI2, TAS2R30, ERCC5, MEOX2, SLC26A9, SALL2, XCR1, SNX16, TMPRSS13, SCO1, HERC3, SCTR, KLHL2, CLDN8, UBE2K, THEM5, SORD,
SEMA4D, ADAM19, PPOX, SLC25A20, NPEPPS, FMN2, OGN, ARNT, TNFRSF6B, SNRPB2, OTUB1, IL4I1, SLC26A10P, SFMBT1, HERC4, CARMIL1, TOB1, PMS2P1, ZNF365, SCAMP2, GLI3, MUC7, CFHR4, CAPNS1, DYNLT1,
CXCL5, NSD1, SLC4A9, ATP6V1G3, SLC4A2, CTDSP2, ZNF266, SLC4A8, SKA3, TUB, CD300LG, VPS33B, KIF3B, IRF3, SDK1, SLC26A5, ALG13, KCP, FBXL4, PGM1, WNK2, RCC1, TSEN34, MAP2K5, MRPL58,
CDC5L, CLCN7, RND3, DMBT1, HPD, FDCSP, TREM1, ASAP1, POLR3D, ARHGEF6, HDAC11, SLC22A9, CA10, UBE2W, FCAR, RNASE7, SCNN1D, PORCN, FCAMR, IL17RA, DNAJC16, HCCS, SIGMAR1, TNFSF13, ACD,
LEF1, REXO2, ACP7, C1QTNF12, TSEN2, SERPINB9, SLC4A1AP, HERC5, ZCCHC14, STK16, NFKBID, PIGC, GRHL1, CNPY3, ANKS3, SYTL5, SIX5, MFF, NONO, VAMP2, CHRD, SLC4A5, SLC9C1, ST7, C8B,
JUND, ATP6V0D2, C5AR2, DNAJA2, SCAND3, USP8, STS, KLF5, SLC26A11, PRCC, RNF40, PIR, SLC5A1, HIPK2, NOTO, HSPA4L, ARHGEF7, MIR148B, SYNJ1, DHX35, CLCN1, ETV5, RPS26P6, NOL9, SLC22A11,
CD58, L1CAM, DCTN5, ARHGEF25, PTGER2, AGPAT3, AQP12A, BIN3, ETV4, PCTP, BCAM, CNMD, ODF2, ASGR2, FERMT2, AGTRAP, LZTS2, SLC26A8, ADCY6, CLK1, LZTS1, ASGR1, SLC4A11, GAL3ST1, RPL10,
MRC2, GFRA1, TPD52L1, PLEK2, UBR4, PFN1, CCR8, ARHGAP18, SULT1A1, SLC7A6, CTCFL, FARSA, APBB1, RORC, F8A1, F8A2, CYSLTR1, BEST3, LRRC4C, CD8A, ST14, SH3GL2, NPL, PTPN6, UAP1,
CRIM1, GABRE, ITGAX, FADS2, RBM43, NKG7, IL5RA, WWP1, ATP5PF, RHBG, STARD13, MYO5B, MXI1, CXCL3, GPT, CTXN1, DCAF7, DGCR6, GGT6, FNDC3A, PRSS50, DLG1, NOCT, ASPH, KCNK1,
GGTLC1, SRRM1, FAN1, SP6, EPB42, ATP5PO, PHB1, PIGH, LHX8, ENAH, BMPER, RPIA, FUT8, ATP1A1, CDC27, EMC3, GRHL3, EFNB1, NIBAN1, TTK, MLEC, HLA-DOB, KIF20B, DVL1, GCOM1,
G6PC3, AS3MT, TSEN54, GGT5, GALK1, IFT140, LPAR4, SLCO6A1, HRC, TMSB10, ID2, PIGM, SCIN, NSMF, NFKBIB, PTGER1, HPGD, PID1, TOMM34, ANO1, PTPRN2, TPGS2, TBX20, APOL3, FRAT1,
EPHB3, PPP3CA, MIRLET7B, MAPK13, PACS1, CAMKV, SHC4, KIFBP, RANGAP1, SYVN1, BLOC1S4, KAT6B, RELT, SH3PXD2B, MICB, SLC39A14, SGK3, COQ4, C4B, ATP1B1, SEMA3A, HOXA13, HLA-DPB1, PPP4R1, VANGL2,
BORA, IL23A, SELENOO, POLR1A, SOCS4, FKBP9, IGLV1-51, SESN2, FKBP7, TRPS1, WIPF2, HS6ST1, SVOP, ELP4, CLPB, EBI3, LGR4, PTGFR, NFIA, LPAR2, BAG4, FKBP3, SLC5A3, CDC37L1, CUL5,
LEFTY1, LAMB1, KRT83, CLDN10, CLCA2, MTG1, AMPD2, STX3, CNOT8, NRP1, SLC22A17, CRYM, CA12, PLXNB1, FKBP6, ZNF32, MIXL1, AZIN1, LARGE2, SLC9B2, LDHAL6B, BBX, PDS5A, HAS3, PLA2G2A,
BIN2, WWTR1, BATF, DTNA, PDE1A, SEC23A, CLNK, PHKA2, MAPK1, ROR2, RAB23, NARS1, GLI2, CASKIN1, CYP26B1, PDZD4, FGF10, CSDE1, WNT8B, KCNIP4, ARAP1, IFT38, NUCLEOLIN, SLC13A4, PROKR2,
OGDH, BTG3, ELMO2, WWP2, ESRRG, HPGDS, COQ9, TMPRSS3, GLIS3, ORC3, LILRA6, CEBPB, MYO7B, FXR1, FOXP2, CYREN, NCK1, PBX4, C1QTNF8, UNC13B, CYP1B1, MCM8, PDSS1, GON4L, PLCH2,
CA4, NEIL1, HEPACAM, PARVA, ADK, WARS1, HNRNPK, C1QTNF9B, LTBP4, MAP1LC3B, SLC7A11, IFI27, H1-5, LEO1, DCT, TRPM5, DEFA5, HSFX2, HSFX1, DVL2, NASP, PSMB10, ATP1A4, P2RY6, KIAA0586,
IFT20, TEKT1, GLCE, DDX5, MMS19, BRD2, ABCC9, PROK2, FLRT3, VKORC1, RGCC, UGGT2, ATP13A4, SOX12, FKBP2, PSMD14, GPSM1, NFE2, NPB, COX4I1, CTNNBIP1, AFF3, GSTK1, IGFBP7, NPSR1,
IMPDH2, PITPNB, COQ7, SCAMP3, SH3GL3, BHLHE22, ATMIN, SOS2, PITRM1, TLE4, GJA4, KCNK6, TRIM46, PCBD1, F11, IL17RD, CCDC27, GDF11, VWCE, CD3G, TMC8, PYY, CD1A, KIF12, PREPL,
ACVR1C, NAB2, PAM, FGF8, GPHB5, DACT1, ZBTB40, VASN, RNF43, DPF2, CLEC4C, DERL1, NOTCH2, SUCLG2, GRK3, PAH, CELA1, PARVB, SPO11, NOTCH2NLA, DEGS2, MAPK10, PCK2, LAMA1, TLR6,
OSTM1, SCLY, DNM1, HDAC7, SLC6A18, SARS1, ICOSLG, FDXR, AICDA, GNPTAB, VAMP8, LEMD3, SLC9A8, ETV2, PRMT5, LUM, RAB26, B3GNT3, GSK3B, CDK5RAP1, GNRHR, NPY1R, TNS3, PRPS2, EGFL6,
CLNS1A, NGDN, ARPP21, CDS2, TNNT1, DACT3, ROMO1, DPM2, PEX5, RNH1, UBTF, LAMP3, ANKH, DNAAF1, RPS26, CFAP74, VHL, CELSR3, THTPA, SF3B3, EBF2, MAP2K3, ZYX, FGFRL1, PDLIM2,
MIR21, FGF12, SLC50A1, CFHR2, SLC14A1, SPRY1, FZD3, SLC16A8, BCAT2, PTGER3, KRT3, SKP2, POU2AF1, GLIS1, CEP135, NEGR1, HOXD13, NFRKB, CYP26A1, ATP5F1B, AJUBA, PLEKHA2, PPP1R7, FAT1, ZIC2,
CASP5, ONECUT3, UNG, RTF1, PGA3, PGA4, SNX3, WRAP73, RAB34, MAP3K20, GNAZ, MBD1, UNK, PCSK1, PDZRN3, SOX8, RHD, HNF4A, PPP1R1C, ROCK1P1, PSAP, CNNM2, FETUB, PIGP, SLC6A9,
FOXC1, ITSN2, SKP1, FBXO17, SLC6A5, FAM131C, SHC2, SLC6A12, TREX1, BBS1, PAQR7, MX2, NRTN, GRIP1, PDLIM1, THBS2, LGALS9, PEX6, TRAF7, TRIM63, NFATC1, AKR1C2, CDC73, RAB5A, GDF1,
AMELY, PTH2, WIPF3, PIAS2, CDH22, USP4, ANKRD6, SLC7A2, PCYT2, CDH11, LMAN1, POU6F2, WEE1, OR2B2, ARHGAP35, HRG, ARHGEF19, COG4, CAMKMT, TFCP2, SPATA21, TAAR8, PRPS1, ANXA1, SAA4,
CD248, PLCG1, ROCK1, SLC7A10, DCXR, FCRL4, SEMA6D, UNC93B1, SFTPA1, PLXNA1, CDH8, PDE4C, BMP6, GET4, ETNK1, VASH1, RGMA, BST1, CHD7, JADE1, F2RL3, FAU, MYOF, ZMIZ1, GALT,
H2AC14, H2AC7, IRAK1, H2AZ2, FGF17, ANO6, MAT2A, ST3GAL2, H2AB2, SRA1, PTN, MACROH2A2, EFHD1, ZNF436, H2AB1, RAP1B, PEX3, NR2E1, H2AJ, H2AC12, GYPA, NLRP5, KCNQ1, H2AC17, TSPY1,
NSDHL, SNF8, PRKD2, FLVCR2, H2AC8, H2AC4, CMAS, ARHGAP24, ETHE1, PTH2R, DUOXA1, PCYT1B, CILK1, TSG101, MAP3K13, NHERF4, MEP1B, NEBL, SPRY4, SH2B1, NUCB2, H2AC11, WNT4, POU1F1, CGB7,
ADCY8, ITGB1, PROCR, KIF27, CGB5, AKAP1, TIRAP, ADRA1A, HAT1, IGF2R, CXCL6, ZNF41, MS4A2, DAAM2, BCO1, RAB8A, ARVCF, NXF5, UNC119, EMX2, FAT4, ALDH1A2, VPREB1, GET1, TAC3,
DAP, HLA-DPA1, SMCP, HOXA11, RPN1, GPC5, RUVBL1, PDHX, SNAPIN, COLEC11, OTP, SEMG1, DMRTA1, SLC36A4, CTBP1, CHKB, CGB3, CGB8, HSPB6, IGH, PDS5B, ZNF81, PTPRF, UBE2D4, MAT1A,
FSHB, MAP3K12, ERF, MAPK11, WAS, CTNNAL1, GLI1, GALE, HSD17B6, FMOD, CD52, AREG, STATH, PPM1B, NRP2, ARHGEF2, AOX1, PFN4, SLC17A3, SEMA7A, SLC67A1, RERE, GZMK, STAG1, DAAM1,
MTNR1A, SPTBN1, PEX1, CGA, PPA1, C6, DENND2B, MAPRE1, OR6B2, SLC5A7, BLM, PREB, MOGS, CD180, MNT, TACR3, SPTAN1, EPHA1, DDX42, CDH4, RNF2, RHCE, LY75, HHAT, DHX9,
PREP, ORAI1, AGAP2, IRF5, GOLPH3, EFHC1, LIF, BAIAP2, LHB, CAPG, PRP4K, TMPRSS4, PFN2, TLK1, TBX3, SIK1, KLRG1, UBE2E1, AVPR1B, YWHAE, PLAUR, COL5A1, IGHV1-2, MAL, RRM1,
ATP6AP1, MALL, DKC1, CD164, CLDN18, EFL1, TPSG1, TMOD1, VAMP3, CHRM4, HIRA, NDN, CYP4B1, NAGS, MAP3K11, PHLDA1, MAP4K5, APLP1, PRKG1, STRADA, CDH6, FKBP10, IGF2BP3, SIX3, PSAT1,
RALGPS1, UBE2H, CHD1L, STK4, CA9, SPN, AVPR1A, ADA2, UBE2E3, CD5L, A4GALT, OPLAH, EOMES, BHLHE41, MEGF6, P2RY11, PPAN-P2RY11, SLC24A3, HIVEP3, CNR2, WDR1, ATG7, FOXD3, THEM4, TCEA1,
EPHA4, ACTA1, NR1D1, IFNE, STYK1, COL8A1, MTMR3, TNFSF4, STAT5B, KCNK2, KRT8, FGA, CRIPTO, IRF1, FAM20C, COL14A1, UBE2G2, CASP4, CERS2, SGPL1, CLCN2, KCNQ4, PAXIP1, SIX6, CHD1,
CAMKK2, RRM2B, DUSP6, ALX4, PLK4, UBAP1, PCMT1, STAB1, SH3BP5, CSNK2B, CSN3, STX4, RAP1A, POLB, IFNA21, EPAS1, NR0B2, ARG2, IGHMBP2, SLC52A3, COL4A2, SIM1, UHRF1, CUX1, POU2F1,
TSPAN8, SLC10A2, MX1, SMOX, SSB, HTR1A, TKFC, INSC, ADH5, LAMC2, HSF4, NECTIN1, HELB, NDRG2, PRLH, ADCY5, RALA, TNIP1, IFNA17, VLDLR, ECT2, CD22, MUCL1, HK1, PLOD2,
TRADD, NIN, ROBO4, IGLV3-10, UGT1A10, UGT1A8, LDHB, LDB3, KCNN4, FGF19, HLA-DRB5, IGLV7-43, KAT2B, HTR3B, UGT1A5, MUL1, HEXA, UNC13D, POLDIP3, DNAJA1, CA14, ABCC2, UGT1A4, NFIB, PAEP,
ESRRA, FOXF1, SLC6A11, ITPKC, TMEM38A, BCAR1, GART, TNFRSF13B, CYB5A, USF1, CHST12, PRAMEF9, KIF5B, QPRT, LHX4, RALGAPA1, BMPR1A, PDXK, RFX1, FURIN, RGS2, EPHA7, PAGE5, TSKU, ATP7A,
CENPF, SCARF1, SCD, NPAS2, UST, CENPS, KLRK1, OR10K1, LONP1, PEPD, LY6E, SAMD4B, ARHGEF16, FBP1, BMP5, AIM2, SLC25A16, NUMA1, C1QTNF1, TFF1, FYB1, ASCC3, KIR2DL2, NAA10, ACVR2B,
MCOLN1, POSTN, EIF4G2, DXO, FH, ETFA, COG1, TFF3, FOXN1, RHO, RO60, RAP1GAP, BTNL2, NTRK1, PDE1C, FLOT1, TCIRG1, PAX8, BLK, SLC25A17, KISS1, PCNT, ARRB2, TNFSF15, PTGIS,
TLR8, UBE2T, KLK4, CD3E, AADAC, OLFM1, GBE1, NBL1, PRDX3, DNAI1, TFR2, CNTN4, AMELX, ANGPTL3, UBE2A, ATP8B1, SNRPA, UFL1, EHD4, SH2D1A, PRSS58, XPR1, RXFP3, LSS, PDZK1,
NKX2-2, MYH3, MASP2, UBE2I, KAT5, FIG4, RARS1, ACTR3, BCS1L, ATP6V1G2, PITX2, FBLN2, RAB5B, PRKD1, PTPN1, CYP4V2, SMURF1, JAM3, PSMB9, HCK, RAB27A, KCMF1, POU3F2, ATP8A1, CD207,
NOD1, REXO1L1P, RGS4, SI, ELF3, ADORA2A, NDUFB9, PIAS1, ARL4C, PARG, PARK7, BMPR1B, CTNND1, NBPF1, HOPX, DSE, PXK, ANK3, SDC4, HNRNPLL, INSL5, NLRP12, KCNJ8, TBCA, C1QTNF9,
DDC, PLA2G10, LIN7A, MGAT4C, DNMT3B, CKM, WNT16, RPS6KA5, KLK8, HDAC4, CAMK2B, RND2, KIR3DL1, LCMT2, SLC10A1, NLN, GPR176, MAP9, GFRA3, CLEC10A, WDR11, EIF4EBP1, RHAG, ARF1, CGN,
COL8A2, OPRM1, CNOT1, EN1, PAX5, VPS11, AP2M1, FKBP5, OGFR, TMEM39A, CLCN6, BBS4, IL19, LATS2, SLC35A1, COL3A1, IK, LRRC7, PCGF2, CD47, ETV6, DHCR7, CHGB, FOLR1, CACNA1B,
SZRD1, MCM3, DSTN, LTA4H, ZNF236, TMEM176B, NFIC, ITGAV, FCN1, CELA3B, CCDC34, TNFRSF25, CD38, SS18, NFIX, P2RY2, MYB, WNT10A, NPTN, KHDRBS3, SATB2, EFEMP1, SNAI1, TOX, AKR7A3,
SPTB, NLRP1, RBFOX1, TYROBP, MARK2, SORBS2, ERC1, IGHV4-34, OPA3, CPT2, ENSA, MACROH2A1, ADSL, IL22, CSRP3, ABCC3, OSMR, LGMN, USP9X, PHKG2, MARS2, OR10A4, GJD2, KCTD7, GJB2,
RAB28, PBX1, CEP104, AP3B1, DPT, RALB, MAP3K7, PHKB, NOSTRIN, ICMT, GP9, IGLV1-36, ACOT1, P2RX4, GREM2, H1-10, DNM3, VAPA, MRPL49, PTDSS2, HIF3A, FSCN1, SNRNP200, NPY2R, E2F3,
ENO1, EXT1, SERPINE2, MIR145, FZD1, SFTPB, CHD2, RAI14, XKR6, ENAM, MVP, ANO5, LRRC38, PIAS3, LBR, SOAT2, CRK, PROC, UBE2L3, PSMA2, DKK3, FRZB, GPR83, WNT6, CTBS,
CCL21, TCF12, MSC, ADGRL4, PANK2, SLC43A2, NSF, SULT1A4, POP4, FADS1, SOX3, MIR217, CSK, NTF4, TRAF6, CRLF1, UBE2D2, PMS1, LVRN, BTC, KIF11, ZBTB48, LGALS8, GPAM, PPP6R2,
IGHV4-39, GCDH, PGR, LAX1, SUOX, CEBPZ, PPL, CNN1, FCGR2C, CACNA1S, LBP, PCSK9, HSPA1B, CLCA4, RAMP1, TINF2, LARGE1, SLC34A2, MAD2L2
